Organism: Homo sapiens
Source: Rat Genome Database disease ontology annotations
Evidence codes: EXP inferred from experiment

Genes annotated directly (1):
- ANTXR2 (ANTXR cell adhesion molecule 2): EXP from CTD PMID:12973667

Disease: gingival hypertrophy
Abnormal enlargement or overgrowth of the gingivae brought about by enlargement of existing cells.
Identifier: DOID:5338
Synonyms: Gingival Hypertrophies; hypertrophy of gingivae
Parent terms: is a gingival overgrowth
